# SSBP4 (single stranded DNA binding protein 4)

Organism: Homo sapiens
Source: RegNetwork

Targets (2):
IL36RN, LDB1
